RAD21L1 (Homo sapiens): relations recorded in curated interaction databases

RAD21L1 interacts with CIT (BioGRID) [PMID 31586073]; CLK1 (BioGRID) [PMID 26167880].
RAD21L1 is in a complex with SMC1B (IntAct) [PMID 14681455, 24797474, 30479058, 32409525]; SMC3 (IntAct) [PMID 14681455, 24797474, 30479058, 32409525]; STAG3 (IntAct) [PMID 14681455, 24797474, 30479058, 32409525].